Transcription factor: RUNX1 (RUNX family transcription factor 1)
Species: Homo sapiens
Database: ChEA3 tissue library, lung
Content: genes co-expressed with the factor in samples of this tissue

Co-expressed genes (300):
TMEM63A, CFLAR, SZT2, AFF1, TEP1, MYO6, CIITA, FAM20A, PPP1R13B, PLEKHM1P1, MACC1, PDE4DIP, FMN1, TMEM165, RREB1, CABIN1, PARP14, ATXN1, KMT2D, EP300, MYO1D, B4GALNT3, MRTFB, TANC2, ATP11A,
CAPN8, DENND2B, CLEC16A, RAPH1, AHR, KMT2C, CREBBP, CHD2, NIPAL2, SPRED1, SVIL, MAML2, VPS13D, RERE, RBM47, KANSL1L, FNIP2, SON, SNX29, AFDN, REL, NPIPB4, FARP1, KIAA1217, MERTK,
ALPK1, ZFYVE26, APOL6, MUC1, NBPF10, PLEKHG1, PEAK1, RALGAPA2, SNED1, KIF26B, XAF1, TANC1, SPIDR, IKBKB, CACNA1C, ANK3, LPP, WDFY4, USP54, WDR91, STAT2, VPS13B, PPP1R12B, NOD1, ZNF117,
NPIPB5, MYO5C, ATP13A4, CASP10, LRP1, SRRM2, NKX2-1, INSR, ELK4, WASH5P, ZDHHC21, CYP4V2, CH17-472G23.4, NAV2, AEBP1, COL8A2, SHROOM3, TMPRSS2, MGRN1, UBN2, HLA-DQA1, ESRP2, POGZ, DOCK9, ROS1,
KIAA0319L, ARHGEF34P, SIDT2, GRK3, SNX30, ADAMTSL4, NBPF19, PLXDC2, WDFY3, ODF2L, ARHGEF38, STEAP4, H6PD, SFT2D2, PRDM16, HTT, ARHGEF10L, DTX3L, ARFGEF3, IQSEC1, CLIC6, EHBP1L1, DYRK1A, AGO3, ARHGEF5,
SH3BP2, FKBP15, MYO9B, PLXNA2, SORT1, SPG11, PLEKHA7, RNPC3, ARID1A, DAAM2, ASH1L, FCHO2, BAZ2B, AP000347.2, DOP1B, SLC8A1, CCSER1, IL6R, HECTD4, PATJ, WSB1, ITGB6, ADGRF5, STAT6, ZBTB37,
GOLGA8N, FGD2, SLCO2B1, SLC12A9, RAPGEF5, CYP2B7P, CUL9, ZNF736, NR3C2, TUBGCP6, SLC34A2, MAGI3, TSHZ2, BMP2K, DMD, NBPF9, SGMS2, AAK1, MCTP2, RASSF4, DOP1A, ITPR2, TRIM2, AKAP6, INTU,
FGD4, HOOK3, ZMAT1, PLXND1, MR1, SYNE1, GPC4, DNAH5, ATOSA, SPTBN5, TCF7L2, RASEF, SORBS2, GTF2IP20, GANC, CFAP221, PI4KA, RP11-1023L17.1, REV1, PAPLN, CDK18, MBD6, MICALL2, ITPR3, UNC13B,
ADAM32, HIVEP1, NAIP, SLC11A2, FYCO1, IL1R1, ARID1B, CC2D1B, SGPP2, ZNF83, ZNF621, LRIG3, ATP2C2, KDM2A, RGS12, C1orf116, PRDM2, SBNO2, CELSR1, SAMHD1, MCL1, MAP3K6, FRY, MARF1, MRC1,
BCL6, ADGRV1, ARSD, CDC50B, DGKH, GOLGA2P5, STAB1, FNDC1, HIPK3, CYBB, PIGR, COBLL1, PRRG4, DDI2, GRAMD4, KCNQ3, B4GALNT2, PARM1, ZCCHC14, MXRA5, CITED2, TRAK1, CCDC149, SKI, HPS4,
TNRC18, OCLN, ALPK3, KDM7A, AKAP9, SPEN, WNK1, NOPCHAP1, TRAPPC12, SULF1, MPZL2, RIPK1, TRIM22, MUC21, SYNJ1, UTRN, PICALM, MROH1, ZNF264, ZFP36L1, MIDEAS, TFCP2L1, TET2, TMEM63B, LMO7,
FRK, STK32A, MAFB, REV3L, CLN5, TRANK1, RP11-848G14.5, MLLT6, C4A, BRAF, SAMD4A, MAGI1, ECHDC2, FAM193A, RGL1, RPS6KA2, SLFN13, THBS2, MAST4, AFF4, HELZ2, FAM184A, HIVEP2, SDC4, BICDL2
